Organism: Homo sapiens
Source: GeneSigDB
Tissue: Ovarian
Study organism: Human
Platform: affy_HG-U95Av2
Source paper: PMID 15505275, SuppTable41

Genes (107):
ACAA2, ZNF710, CAVIN1, PAFAH2, TUBA1A, TIAL1, EIF3F, THBS2, TSPAN4, ZNF623, CELSR2, AGPAT2, GGT1, ERBB3, EIF4G2, SLC25A3, TLE2, PDGFRB, RPL27, PRKY, CXCL12, KIAA0753, CCN2, HEG1, SERPINH1,
ZCCHC24, TCF12, ITGB5, GPD2, BACH1, ZEB1, SERPINE1, DDX11, MFAP4, DTNB, RPS3A, SHC1, RPS15A, HES2, CAV1, PGM1, ANXA5, KLK7, NFE2, C6, NPR3, ALDH3B2, RP11-451M19.3, EMP3, SAMD4A,
COL16A1, SARS1, CTD-2165H16.1, SBSPON, DEFB1, MTFR1, EBAG9, SPARC, EEF2, RPS12, EIF1, MYBL1, POLA1, FN1, MLLT11, VIM, TOP3A, TMEM131L, FERMT2, ACTA2, PALLD, PAM, RP11-80H18.3, TBL2, LY75,
CFDP1, MYB, PMP22, NAP1L3, COL3A1, FMOD, RNH1, DDR2, ARL6IP1, UBR4, CIRBP, COL6A2, COX7A2, LIFR, TMEM187, TPM1, STXBP1, E2F2, ASMTL, CYP2J2, VPS13A, VEGFC, MPZL2, PXDC1, RPL28,
MYRIP, CNOT4, SLC2A3, TNK1, EEF1A1, PGAM4, PRKAR2B

Signature: Ovarian_Spentzos04_115genes
115-gene signature referred to as the Ovarian Cancer Prognostic Profile (OCPP)
